# BORCS8-MEF2B (BORCS8-MEF2B readthrough)

Organism: Homo sapiens
Source: ChEA3 tissue library, pancreas
Content: genes co-expressed with the factor in samples of this tissue

Co-expressed genes (300):
MEN1, XRCC3, E2F4, SMPD4, ARAF, DAZAP1, NDOR1, GTPBP6, DCAF15, SF3A2, ACD, XAB2, SPOUT1, RFNG, TMEM161A, CIZ1, RBM42, NDUFV1, DUS3L, THOP1, BOP1, NAA80, SF1, C19orf47, ZMYND19,
USP21, TSPAN4, NLRX1, NELFB, TAB1, ELL, GPS1, FRS3, CTU2, TBCD, MAP3K14, TFE3, SMYD5, GTPBP3, CAD, RP13-608F4.5, AKT1S1, PKN3, DAGLB, LRRC14, RP11-22B23.1, KLF16, RAVER1, PTDSS2, POLL,
GPR137, STK11IP, HSF1, VAC14, YJEFN3, PRR22, RP11-274B21.4, SRRT, MIIP, PPRC1, ENTREP3, UCKL1, FBF1, EEFSEC, KLHL17, TPRA1, PEX14, EDC4, SH3GL1, HGH1, TMCO6, FPGS, CCDC22, SART1, DPP9,
ADISSP, CHMP1A, PIAS3, NECAB3, SIRT6, PPP5C, TAF6L, TRMT61A, TRAF2, NOC4L, ZNF408, SPINDOC, PXN, RNF166, SYDE1, ADRM1, FANCG, CNOT3, MAP2K2, PRMT7, CDC25B, TOMM40, DPH7, ARHGDIA, ERCC2,
VARS1, ARHGAP39, MIER2, RRP9, CACTIN, RPS6KA4, DDX54, POLRMTP1, DUS1L, DDX56, PPM1F, MTG2, SELENOO, INPP5E, PRX, MRPL38, SGTA, KCTD17, IFRD2, TSPAN17, TAFAZZIN, TUT1, TOP3B, ZNF653, MTA1,
CHERP, CARM1, NCLN, CDAN1, MRPL4, ARMC6, ZNF598, SARS2, SNRPA, GALNS, STK11, NELFA, POLRMT, STK25, SUV39H1, GTF2H4, IMPDH1, STRN4, KAT2A, RPAP1, MCM5, NPRL3, TBC1D25, SCNN1D, PPAN-P2RY11,
TUBGCP2, POLD1, NUP85, RELA, DDX39A, C1orf159, RANGAP1, WDR81, MED24, TTC31, REXO1, ATXN2L, HDAC7, ANAPC2, ZNF335, SGSH, SRM, PRICKLE3, LBX2, WDR24, SAMD1, TPRN, RCE1, FHOD1, DHX37,
GRINA, RRP1, AP2A1, BTBD2, IKBKG, ZNF282, TBC1D10B, FAAP100, MYBBP1A, TAF6, CDK3, DBF4B, TRIM47, HGS, AAAS, ZNF341, ACTMAP, TRMT2A, MMS19, ZNF142, RNF126, TJAP1, THAP4, FBRS, GALK1,
SCYL1, DDX12P, SLC19A1, RPS6KB2, SORBS3, NSUN5, TSNARE1, ATAD3A, FZR1, CABLES2, RARG, CTU1, WRAP73, TBL3, PTGES2, SNAPC4, TSC22D4, MBD3, CCNO, ZMIZ2, C11orf68, DHX34, CDT1, GGA3, EHD1,
PARP3, HOMER3, SETD1A, ZGPAT, ZDHHC8, TEDC1, ILF3, KRI1, TRIP6, MCRS1, RNF25, INO80E, BAP1, PKN1, UNKL, WDR62, TRIP10, RELT, CCHCR1, SH3GLB2, GTF3C5, ATXN7L2, TROAP, MAST2, FLOT2,
FANCA, PYCR3, RNF31, SIN3B, ORAI1, RP11-274B21.12, PIDD1, MAZ, GMEB2, DYNC2I2, KMT2B, AGAP3, PCED1A, SLC5A6, MEF2B, TBKBP1, PPAN, DGKZ, KYAT1, MAF1, HROB, RPL8, KIFC3, CDC37, RECQL5,
CRTC2, DNASE1L2, SLC25A10, LRWD1, TMEM259, PLEKHG5, MUS81, IGHMBP2, RIPOR1, ZNF212, AKT1, AUP1, TEPSIN, KIF22, AC112497.1, PTBP1, EMD, RUVBL2, EML3, SHC1, SHARPIN, TSEN54, ELK1, QPCTL, ACAD9
